Cytokine-mediated Signaling Pathway (GO:0019221)
Homo sapiens, Enrichr library GO Biological Process 2026

Set type: genes annotated to a Gene Ontology biological process
Resource: http://www.geneontology.org/

Genes (287):
CD4, CXCL13, MAS1, EPOR, UGCG, LILRA1, OAS1, SRC, XCL1, EPO, IL6ST, TNFRSF1A, F3, IL13RA2, IL17REL, CXCL10, OASL, TRAF6, CCL7, CCL24, SPI1, CRLF2, CARD14, P3R3URF, IL6R,
MYD88, RHEX, MAP3K7, CEACAM1, CCL4, STAT5B, IRAK3, IL10, TNF, MX1, STAT4, IL12RB2, IL1B, RPS6KA4, TRAF5, TNFRSF11A, LILRB1, IL18, PLCB1, IL21R, IL22RA1, EDAR, IFNLR1, EGR1, TNFRSF1B,
IL5RA, IL17RB, LILRB4, IL34, SOCS2, IL11, IL33, IL38, IL17RC, FCER1G, IRF5, CCR2, IL25, IRS1, EDA2R, MAPK3, NFKBIA, IL1RAP, IL15RA, CCL3L1, CCL2, ILK, CCL15, IL2, FOXC1,
JAGN1, CRLF1, IL17A, IL7R, LILRA6, CXCL17, CCL3, TFF2, LILRB3, RPS6KA5, IL36B, PRKACA, TNFSF18, IL33R, IL37, ST18, APPL2, CHUK, IL31RA, PF4, EBI3, LRP8, TRAF1, JAK2, CSF3,
LYN, CCL5, IL2RA, CCL18, TOLLIP, MRGPRX1, CTSG, RELA, IL15, HAX1, IRAK1, CXCL12, CTR9, OSMR, SOCS5, SOCS3, DAB2IP, TRAF2, IL9, BIRC3, LEP, PRL, IL3RA, IL20RB, EDN2,
IL31, FLT3, STAT3, IL13, PTPN11, STAT6, TXNDC17, CXCL11, CCL26, CSF2RA, FOXO3, CCL21, CSNK2B, EREG, IL2RB, CTF1, KIT, STAT1, CCL22, NFKB1, OSM, IL1A, CCL11, CLCF1, TP53,
JAK1, COMMD7, GHR, LILRA4, SOS1, PTPRJ, ADIPOR1, PLVAP, TNIP2, RRAGA, SYK, IL27RA, IL36G, IL10RB, CSF1R, NR2C2, IRAK4, CBL, IL5, IL13RA1, TRADD, CNTFR, IL23A, GPR25, TYK2,
ADIPOQ, TRAF3, NSMAF, LEPR, TRAF3IP2, ADIPOR2, IL17F, IL4R, SMAD4, AKT1, PLP2, MAPK1, CCL4L1, TTC1, CCR1, RIPK1, IL22RA2, IL17B, DUOX2, IFNGR2, NUMBL, CCL19, CCL8, IL1R1, HCK,
GNAI1, IFNGR1, GPR75, CEBPA, CCL23, IL20, LIMS1, LILRA5, IL6, TSLP, JAK3, PTK2B, CNTF, IFNK, TMSB4X, CSF2, APPL1, IFNB1, IL12RB1, IL2RG, ACKR3, IL17RA, IL20RA, GH1, LILRA2,
P4HB, IL17RD, PYCARD, LILRB5, LIFR, CCL13, GPR35, XCL2, SOCS4, AIM2, PDGFB, CCL14, GREM2, BIRC2, IL12A, IKBKB, CSF2RB, SIRT1, CX3CL1, CCL16, OAS2, IL18R1, TNFSF11, IL17RE, ARRB2,
IRAK2, CXCR2, EDA, CD300LF, OAS3, CISH, STAT5A, EIF5A, IL27, DUOX1, IL18RAP, IL9R, LILRB2, CSF3R, IL11RA, IL12B, PIK3R1, IL16, CCR3, PRLR, CCL1, FER, CXCL9, SOCS1, PTPN6,
IL4, MRGPRX2, ACTN4, IL23R, IL10RA, IL36A, HCLS1, IL7, CCL25, TNFRSF19, LILRA3, IL3
